Gene set: PMC9538974-JCB 202111137 TableS3.xlsx-AD16 EX527 Up Genes GO BP-Unnamed 94
Species: Homo sapiens
Database: Enrichr library Rummagene signatures
Study: PMC9538974
Set type: gene sets mined from supplementary tables of open-access papers
Resource: https://rummagene.com/

Labelled up (20):
- ACVR1B (activin A receptor type 1B)
- APBA1 (amyloid beta precursor protein binding family A member 1)
- CAD (carbamoyl-phosphate synthetase 2, aspartate transcarbamylase, and dihydroorotase)
- CHI3L1 (chitinase 3 like 1)
- DCLK2 (doublecortin like kinase 2)
- DYNC1H1 (dynein cytoplasmic 1 heavy chain 1)
- FKBP4 (FKBP prolyl isomerase 4)
- FZD7 (frizzled class receptor 7)
- MATN2 (matrilin 2)
- MECP2 (methyl-CpG binding protein 2)
- MYH9 (myosin heavy chain 9)
- NRP2 (neuropilin 2)
- NUAK1 (NUAK family kinase 1)
- PTPRS (protein tyrosine phosphatase receptor type S)
- SH3RF2 (SH3 domain containing ring finger 2)
- SMARCA4 (SWI/SNF related BAF chromatin remodeling complex subunit ATPase 4)
- SOD2 (superoxide dismutase 2)
- STEAP3 (STEAP3 metalloreductase)
- TFCP2L1 (transcription factor CP2 like 1)
- ZNF106 (zinc finger protein 106)
